# BRIMONIDINE

Organism: Homo sapiens
Source: Probes & Drugs

Targets (26):
- ADRA1A (adrenoceptor alpha 1A): biochemical pActivity 5.55; cellular pActivity 6.19
- ADRA1B (adrenoceptor alpha 1B): biochemical pActivity 5.32
- ADRA1D (adrenoceptor alpha 1D): biochemical pActivity 5.86; cellular pActivity 5.92
- ADRA2A (adrenoceptor alpha 2A): agonist; biochemical pActivity 8.7; cellular pActivity 8.57
- ADRA2B (adrenoceptor alpha 2B): agonist, partial agonist; biochemical pActivity 7.8; cellular pActivity 6.32
- ADRA2C (adrenoceptor alpha 2C): agonist; biochemical pActivity 7.6; cellular pActivity 8.1
- ALDH1A1 (aldehyde dehydrogenase 1 family member A1): biochemical pActivity 4.8
- ALOX15 (arachidonate 15-lipoxygenase): biochemical pActivity 4.8
- AMPC: biochemical pActivity 4.8
- BLM (BLM RecQ like helicase): biochemical pActivity 8.25
- CYP1A2 (cytochrome P450 family 1 subfamily A member 2): biochemical pActivity 4.4
- CYP2D6 (cytochrome P450 family 2 subfamily D member 6 (gene/pseudogene)): biochemical pActivity 4.4
- CYP3A4 (cytochrome P450 family 3 subfamily A member 4): biochemical pActivity 6.4
- FBXO3 (F-box protein 3): biochemical pActivity 4.85
- FFP: biochemical pActivity 4.25
- HPGD (15-hydroxyprostaglandin dehydrogenase): biochemical pActivity 4.65
- HSD17B10 (hydroxysteroid 17-beta dehydrogenase 10): biochemical pActivity 4.6
- HTR1A (5-hydroxytryptamine receptor 1A): cellular pActivity 5.3
- HTR7 (5-hydroxytryptamine receptor 7): biochemical pActivity 5.96
- KDM4E (lysine demethylase 4E): biochemical pActivity 4.7
- LMNA (lamin A/C): biochemical pActivity 5.25
- MAPK1 (mitogen-activated protein kinase 1): biochemical pActivity 4.4
- MAPT (microtubule associated protein tau): biochemical pActivity 4.65
- NFO: biochemical pActivity 5.1
- NR1I2 (nuclear receptor subfamily 1 group I member 2): biochemical pActivity 4.58
- TMEM97 (transmembrane protein 97): biochemical pActivity 5.82
